microRNA set: AGAGAAC
Species: Homo sapiens
Database: miEAA, miRBase Seed family mature

microRNAs (1):
- hsa-miR-3925-5p
